FGFR2
Homo sapiens, Harmonizome dataset KEA Substrates of Kinases

fibroblast growth factor receptor 2. The protein encoded by this gene is a member of the fibroblast growth factor receptor family, where amino acid sequence is highly conserved between members and throughout evolution. FGFR family members differ from one another in their ligand affinities and tissue distribution. A full-length representative protein consists of an extracellular region, composed of three immunoglobulin-like domains, a single hydrophobic membrane-spanning segment and a cytoplasmic tyrosine kinase domain. The extracellular portion of the protein interacts with fibroblast growth factors, setting in motion a cascade of downstream signals, ultimately influencing mitogenesis and differentiation. This particular family member is a high-affinity receptor for acidic, basic and/or keratinocyte growth factor, depending on the isoform. Mutations in this gene are associated with Crouzon syndrome, Pfeiffer syndrome, Craniosynostosis, Apert syndrome, Jackson-Weiss syndrome, Beare-Stevenson cutis gyrata syndrome, Saethre-Chotzen syndrome, and syndromic craniosynostosis. Multiple alternatively spliced transcript variants encoding different isoforms have been noted for this gene. [provided by RefSeq, Jan 2009] (NCBI Entrez Gene Database, 2263)

Link: http://www.ncbi.nlm.nih.gov/gene/2263
Set type: kinase
Association: substrate-kinase associations from low-throughput or high-throughput phosphoproteomics data
Measurement: association by data aggregation

Genes (4):
PAK4, FGFR2, PTEN, PLCG1
